Relations of Homo sapiens GNG8 in curated interaction databases, through Pathway Commons

GNG8 interacts with A2M (BioGRID) [PMID 33961781]; AHSG (BioGRID) [PMID 33961781]; ALB (BioGRID) [PMID 33961781]; ALDH1A1 (BioGRID) [PMID 33961781]; ALDH1A3 (BioGRID) [PMID 33961781]; ANXA1 (BioGRID) [PMID 33961781]; ANXA3 (BioGRID) [PMID 33961781]; APCS (BioGRID) [PMID 33961781]; APOA1 (BioGRID) [PMID 33961781]; APOA2 (BioGRID) [PMID 33961781]; APOA4 (BioGRID) [PMID 33961781]; APOB (BioGRID) [PMID 33961781]; APOH (BioGRID) [PMID 33961781]; ARHGDIB (BioGRID) [PMID 33961781]; AZGP1 (BioGRID) [PMID 33961781]; BPI (BioGRID) [PMID 33961781]; BPIFA1 (BioGRID) [PMID 33961781]; BPIFB1 (BioGRID) [PMID 33961781]; BPIFB2 (BioGRID) [PMID 33961781]; C1QB (BioGRID) [PMID 33961781]; C3 (BioGRID) [PMID 33961781]; C4BPA (BioGRID) [PMID 33961781]; C6orf58 (BioGRID) [PMID 33961781]; CFB (BioGRID) [PMID 33961781]; CFH (BioGRID) [PMID 33961781].
GNG8 interacts with CLU (BioGRID) [PMID 33961781]; CORO1A (BioGRID) [PMID 33961781]; CP (BioGRID) [PMID 33961781]; CTSG (BioGRID) [PMID 33961781]; CXCR5 (IntAct/BioGRID) [PMID 23773523]; CYBB (BioGRID) [PMID 33961781]; DDX19B (BioGRID) [PMID 33961781]; DMBT1 (BioGRID) [PMID 33961781]; ELANE (BioGRID) [PMID 33961781]; EXOG (BioGRID) [PMID 33961781]; FAM171A2 (BioGRID) [PMID 33961781]; FCGBP (BioGRID) [PMID 33961781]; FGA (BioGRID) [PMID 33961781]; FGB (BioGRID) [PMID 33961781]; FGG (BioGRID) [PMID 33961781]; FN1 (BioGRID) [PMID 33961781]; FTO (BioGRID) [PMID 33961781]; GC (BioGRID) [PMID 33961781]; GCA (BioGRID) [PMID 33961781]; GNA11 (BioGRID) [PMID 33961781]; GNA13 (BioGRID) [PMID 33961781]; GNAI1 (BioGRID) [PMID 33961781]; GNAI2 (BioGRID) [PMID 33961781]; GNAO1 (BioGRID) [PMID 33961781]; GNAQ (BioGRID) [PMID 33961781].
GNG8 interacts with GNAS (BioGRID) [PMID 33961781]; GNAZ (BioGRID) [PMID 33961781]; GNB1 (BioGRID/HPRD) [PMID 12486123, 12782285, 33961781]; GNB2 (BioGRID/HPRD) [PMID 12486123, 19376773]; GNB3 (BioGRID/HPRD) [PMID 12486123, 22940628]; GNB4 (BioGRID/HPRD) [PMID 12486123, 12782285, 33961781]; GNB5 (BioGRID) [PMID 33961781]; GNG10 (HPRD) [PMID 12486123]; GNG11 (HPRD) [PMID 12486123]; GNG12 (HPRD) [PMID 12486123]; GNG13 (HPRD) [PMID 12486123]; GNG2 (HPRD) [PMID 12486123]; GNG3 (HPRD) [PMID 12486123]; GNG4 (HPRD) [PMID 12486123]; GNG5 (HPRD) [PMID 12486123]; GNGT1 (HPRD) [PMID 12486123]; GNGT2 (HPRD) [PMID 12486123]; GOLM1 (BioGRID) [PMID 33961781]; GSN (BioGRID) [PMID 33961781]; H1-5 (BioGRID) [PMID 33961781]; HBB (BioGRID) [PMID 33961781]; HK3 (BioGRID) [PMID 33961781]; HP (BioGRID) [PMID 33961781]; HPR (BioGRID) [PMID 33961781]; HPX (BioGRID) [PMID 33961781].
GNG8 interacts with HRG (BioGRID) [PMID 33961781]; IGHM (BioGRID) [PMID 33961781]; IGLC2 (BioGRID) [PMID 33961781]; IGLL5 (BioGRID) [PMID 33961781]; INTS14 (BioGRID) [PMID 33961781]; ITGAM (BioGRID) [PMID 33961781]; ITGB2 (BioGRID) [PMID 33961781]; ITIH1 (BioGRID) [PMID 33961781]; ITIH2 (BioGRID) [PMID 33961781]; ITIH4 (BioGRID) [PMID 33961781]; JCHAIN (BioGRID) [PMID 33961781]; KCTD17 (BioGRID) [PMID 33961781]; KCTD2 (BioGRID) [PMID 33961781]; LCN2 (BioGRID) [PMID 33961781]; LCP1 (BioGRID) [PMID 33961781]; LTF (BioGRID) [PMID 33961781]; LYZ (BioGRID) [PMID 33961781]; MMP8 (BioGRID) [PMID 33961781]; MMP9 (BioGRID) [PMID 33961781]; MNDA (BioGRID) [PMID 33961781]; MPO (BioGRID) [PMID 33961781]; MRE11 (BioGRID) [PMID 33961781]; MUC5AC (BioGRID) [PMID 33961781]; MUC5B (BioGRID) [PMID 33961781]; NME2 (HPRD) [PMID 12486123].
GNG8 interacts with OLFM4 (BioGRID) [PMID 33961781]; ORM1 (BioGRID) [PMID 33961781]; ORM2 (BioGRID) [PMID 33961781]; PADI4 (BioGRID) [PMID 33961781]; PIGR (BioGRID) [PMID 33961781]; PLG (BioGRID) [PMID 33961781]; POLA2 (BioGRID) [PMID 33961781]; POTEF (BioGRID) [PMID 33961781]; PPIA (BioGRID) [PMID 33961781]; PPIB (BioGRID) [PMID 33961781]; PPP2R5A (BioGRID) [PMID 33961781]; PPP2R5B (BioGRID) [PMID 33961781]; PPP2R5C (BioGRID) [PMID 33961781]; PRR4 (BioGRID) [PMID 33961781]; PRTN3 (BioGRID) [PMID 33961781]; PSMD10 (BioGRID) [PMID 33961781]; RAB27B (BioGRID) [PMID 33961781]; RAD50 (BioGRID) [PMID 33961781]; S100A6 (BioGRID) [PMID 33961781]; S100P (BioGRID) [PMID 33961781]; SERPINA1 (BioGRID) [PMID 33961781]; SERPINA3 (BioGRID) [PMID 33961781]; SERPINB1 (BioGRID) [PMID 33961781]; SERPINC1 (BioGRID) [PMID 33961781]; SERPING1 (BioGRID) [PMID 33961781].
GNG8 interacts with TCN1 (BioGRID) [PMID 33961781]; TF (BioGRID) [PMID 33961781]; THBS1 (BioGRID) [PMID 33961781]; TTR (BioGRID) [PMID 33961781]; TUBA1B (HPRD) [PMID 12486123]; TUBB8 (BioGRID) [PMID 33961781]; UBB (BioGRID) [PMID 33961781]; UCKL1 (BioGRID) [PMID 33961781]; VTN (BioGRID) [PMID 33961781]; XRCC1 (BioGRID) [PMID 33961781]; ZG16B (BioGRID) [PMID 33961781].
GNG8 is in a complex with GNAI1 (CORUM) [PMID 25733868]; GNAS (CORUM) [PMID 25733868]; GNB1 (CORUM) [PMID 25733868]; GNB2 (CORUM) [PMID 25733868]; GNB3 (CORUM) [PMID 25733868]; GNB4 (CORUM) [PMID 25733868]; GNB5 (CORUM) [PMID 25733868].